Organism: Xenopus tropicalis
Source: Alliance of Genome Resources disease annotations
Evidence codes: IEA electronic annotation

Associated genes (1):
- minpp1 (multiple inositol-polyphosphate phosphatase 1): implicated via orthology, IEA based on ADAT3 (Hsa)

Disease: neurodevelopmental disorder with brain abnormalities, poor growth, and dysmorphic facies
An autosomal recessive intellectual developmental disorder that is characterized by global developmental delay with delayed walking, impaired intellectual development, and speech delay apparent from infancy or early childhood and that has material basis in homozygous mutation in the ADAT3 gene on chromosome 19p13.
Identifier: DOID:0081099
Synonyms: ADAT3-RELATED CONDITION; INTELLECTUAL DISABILITY-STRABISMUS SYNDROME; Mental Retardation, Autosomal Recessive 36; MRT36
Parent terms: is a autosomal recessive intellectual developmental disorder
